GO term: mitotic spindle astral microtubule end
Species: Candida dubliniensis CD36
Database: Gene Ontology annotations
Description: Any microtubule end that is part of a mitotic spindle astral microtubule.
Identifier: GO:1905721
Synonyms: mitotic spindle astral microtubule tip
Parent terms: is a microtubule end; part of mitotic spindle astral microtubule
Aspect: cellular component
Evidence codes: IEA electronic annotation

Genes annotated directly (1):
- CD36_87640 (uncharacterized protein): located in, IEA
